# GOMF_BENZALDEHYDE_DEHYDROGENASE_NADPLUS_ACTIVITY

Organism: Mus musculus
Source: MSigDB 2026.2.Mm, GO molecular function

benzaldehyde dehydrogenase (NAD+) activity

Members (6):
- Adh4 (alcohol dehydrogenase 4 (class II), pi polypeptide)
- Aldh1b1 (aldehyde dehydrogenase 1 family, member B1)
- Aldh3a1 (aldehyde dehydrogenase family 3, subfamily A1)
- Aldh1a1 (aldehyde dehydrogenase family 1, subfamily A1)
- Aldh3b1 (aldehyde dehydrogenase 3 family, member B1)
- Aldh1a7 (aldehyde dehydrogenase family 1, subfamily A7)

Exact source: GO:0018479
